Phenotype: Hypoplastic scapulae
Species: Homo sapiens
Database: Human Phenotype Ontology gene annotations
Description: Underdeveloped scapula.
Identifier: HP:0000882
Synonyms: Hypoplastic scapula; Scapular hypoplasia; Short scapulae; Small scapula; Small scapulae; Small shoulder blade
Parent terms: is a Aplasia/Hypoplasia of the scapulae
Child terms with annotated genes: Small abnormally formed scapulae (2)

Genes with this phenotype in their diseases (29):
- SLC35D1 (solute carrier family 35 member D1): Schneckenbecken dysplasia (ORPHA:3144, very frequent); schneckenbecken dysplasia (OMIM:269250)
- GNPTAB (N-acetylglucosamine-1-phosphate transferase subunits alpha and beta): mucolipidosis type II (OMIM:252500)
- ACTB (actin beta): Developmental malformations-deafness-dystonia syndrome (ORPHA:79107, very frequent); developmental malformations-deafness-dystonia syndrome (OMIM:607371, 2/2)
- FLNA (filamin A): Melnick-Needles syndrome (OMIM:309350)
- FGFR1 (fibroblast growth factor receptor 1): osteoglophonic dysplasia (OMIM:166250)
- COL11A2 (collagen type XI alpha 2 chain): Fibrochondrogenesis (ORPHA:2021, frequent)
- PCNT (pericentrin): microcephalic osteodysplastic primordial dwarfism type II (OMIM:210720, occasional)
- TBX15 (T-box transcription factor 15): Pelviscapular dysplasia (ORPHA:93333, obligate); pelviscapular dysplasia (OMIM:260660, 2/2)
- TBX3 (T-box transcription factor 3): ulnar-mammary syndrome (OMIM:181450)
- SCARF2 (scavenger receptor class F member 2): van den Ende-Gupta syndrome (OMIM:600920, 1/4)
- WDR35 (WD repeat domain 35): short-rib thoracic dysplasia 7 with or without polydactyly (OMIM:614091)
- TBX5 (T-box transcription factor 5): Holt-Oram syndrome (OMIM:142900, 2/2)
- MEG3 (maternally expressed 3): Kagami-Ogata syndrome due to paternal uniparental disomy of chromosome 14 (ORPHA:96334, occasional)
- FIG4 (FIG4 phosphoinositide 5-phosphatase): Yunis-Varon syndrome (OMIM:216340, 1/1)
- COL11A1 (collagen type XI alpha 1 chain): fibrochondrogenesis 1 (OMIM:228520); Fibrochondrogenesis (ORPHA:2021, frequent); Autosomal dominant myopia-midfacial retrusion-sensorineural hearing loss-rhizomelic dysplasia syndrome (ORPHA:440354, frequent)
- RSPO2 (R-spondin 2): Humerofemoral Hypoplasia with Radiotibial Ray Deficiency (OMIM:618022, 1/4)
- POR (cytochrome p450 oxidoreductase): Congenital adrenal hyperplasia due to cytochrome P450 oxidoreductase deficiency (ORPHA:95699, occasional)
- COL2A1 (collagen type II alpha 1 chain): Platyspondylic dysplasia, Torrance type (ORPHA:85166, frequent)
- DYM (dymeclin): Dyggve-Melchior-Clausen disease (OMIM:223800); Smith-McCort dysplasia 1 (OMIM:607326)
- RTL1 (retrotransposon Gag like 1): Kagami-Ogata syndrome due to paternal uniparental disomy of chromosome 14 (ORPHA:96334, occasional)
- GSC (goosecoid homeobox): short stature-auditory canal atresia-mandibular hypoplasia-skeletal anomalies syndrome (OMIM:602471, 1/4)
- INPPL1 (inositol polyphosphate phosphatase like 1): Schneckenbecken dysplasia (ORPHA:3144, very frequent)
- RIPK4 (receptor interacting serine/threonine kinase 4): Bartsocas-Papas syndrome 1 (OMIM:263650, occasional)
- NSDHL (NAD(P) dependent 3-beta-hydroxysteroid dehydrogenase NSDHL): CHILD syndrome (OMIM:308050, occasional)
- PSMB8 (proteasome 20S subunit beta 8): proteasome-associated autoinflammatory syndrome 1 (OMIM:256040, 1/12)
- RUNX2 (RUNX family transcription factor 2): cleidocranial dysplasia 1 (OMIM:119600); Cleidocranial dysplasia (ORPHA:1452, occasional)
- SOX9 (SRY-box transcription factor 9): campomelic dysplasia (OMIM:114290, 3/5)
- TRIP11 (thyroid hormone receptor interactor 11): achondrogenesis type IA (OMIM:200600)
- DLK1 (delta like non-canonical Notch ligand 1): Kagami-Ogata syndrome due to paternal uniparental disomy of chromosome 14 (ORPHA:96334, occasional)

Further genes annotated to more specific terms (1):
FGFR3
